# COPI-coated vesicle budding (GO:0035964)

Organism: Homo sapiens
Source: miEAA, GO Annotations indirect mature

microRNAs (102):
hsa-miR-1184 hsa-miR-1205 hsa-miR-124-3p hsa-miR-1273h-5p hsa-miR-1288-5p hsa-miR-1301-3p hsa-miR-140-3p hsa-miR-149-3p hsa-miR-17-3p hsa-miR-17-5p hsa-miR-1827 hsa-miR-1910-3p hsa-miR-192-5p hsa-miR-215-5p hsa-miR-219b-3p hsa-miR-302f hsa-miR-3064-3p hsa-miR-30a-5p hsa-miR-30b-3p hsa-miR-30c-1-3p hsa-miR-30c-2-3p hsa-miR-3122 hsa-miR-3125 hsa-miR-3158-5p hsa-miR-3170
hsa-miR-342-5p hsa-miR-3613-3p hsa-miR-3614-5p hsa-miR-3689a-3p hsa-miR-3689b-3p hsa-miR-3689c hsa-miR-3689d hsa-miR-3913-5p hsa-miR-3916 hsa-miR-3929 hsa-miR-4330 hsa-miR-4433a-3p hsa-miR-4457 hsa-miR-4474-3p hsa-miR-4478 hsa-miR-449b-3p hsa-miR-450a-1-3p hsa-miR-4514 hsa-miR-4649-3p hsa-miR-4651 hsa-miR-4664-5p hsa-miR-4668-5p hsa-miR-4692 hsa-miR-4710 hsa-miR-4722-5p
hsa-miR-4728-5p hsa-miR-4731-3p hsa-miR-4764-5p hsa-miR-4768-3p hsa-miR-4786-5p hsa-miR-4801 hsa-miR-485-3p hsa-miR-485-5p hsa-miR-493-3p hsa-miR-5047 hsa-miR-513c-5p hsa-miR-514b-5p hsa-miR-539-3p hsa-miR-5571-5p hsa-miR-5572 hsa-miR-5681a hsa-miR-597-3p hsa-miR-604 hsa-miR-608 hsa-miR-647 hsa-miR-6500-3p hsa-miR-6511a-5p hsa-miR-6513-5p hsa-miR-665 hsa-miR-6737-5p
hsa-miR-6747-5p hsa-miR-6757-5p hsa-miR-6762-3p hsa-miR-6779-5p hsa-miR-6780a-5p hsa-miR-6785-5p hsa-miR-6788-5p hsa-miR-6799-5p hsa-miR-6804-5p hsa-miR-6808-5p hsa-miR-6812-5p hsa-miR-6819-5p hsa-miR-6840-3p hsa-miR-6851-5p hsa-miR-6855-5p hsa-miR-6859-5p hsa-miR-6883-5p hsa-miR-6884-5p hsa-miR-6893-5p hsa-miR-7-5p hsa-miR-7106-5p hsa-miR-7156-3p hsa-miR-7160-5p hsa-miR-7854-3p hsa-miR-887-5p
hsa-miR-92a-1-5p hsa-miR-940
